microRNA set: adrenergic receptor signaling pathway
Species: Homo sapiens
Database: miEAA, miRPathDB GO Biological process mature

microRNAs (1):
hsa-miR-1343-5p
